PPARalpha:RXRalpha
Homo sapiens, Harmonizome dataset MotifMap Predicted Transcription Factor Targets

Set type: transcription factor
Association: target gene-transcription factor associations predicted using known transcription factor binding site motifs
Measurement: association by computational motif search

Genes (8):
CCDC154, MIR5088, RPL19, SLC26A10P, MCTS1, SUFU, ULK3, NKIRAS2
